hydrolase activity, acting on glycosyl bonds
Candida parapsilosis CDC317, Gene Ontology annotations

Catalysis of the hydrolysis of any glycosyl bond.

Identifier: GO:0016798
Synonyms: glycosidase activity
Parent terms: is a hydrolase activity
Child terms with annotated genes: hydrolase activity, hydrolyzing O-glycosyl compounds (30); hydrolase activity, hydrolyzing N-glycosyl compounds (6)
Aspect: molecular function
Evidence codes: IEA electronic annotation

Genes annotated directly (2):
- CRH11 (transglycosylase): enables, IEA
- UTR2 (Utr2p): enables, IEA

Further genes annotated to more specific terms (34):
CPAR2_400770, GLC3, FPG1, CRH12, CPAR2_101630, ATC1, BGL22, CHT1, NTG1, CPAR2_104990, CHT2, CPAR2_700340, ROT2, CPAR2_100160, CHT4, DFG5, CPAR2_206120, EXG2, CPAR2_406980, CPAR2_403850, MP65, XOG1, CPAR2_801130, CHT3, NTC1,
HEX1, ACF2, BGL2, AMS1, ENG1, DCW1, SCW4, NGS1, CPAR2_103400
